Disease: Andersen-Tawil syndrome
Species: Danio rerio
Database: Alliance of Genome Resources disease annotations
Description: A long QT syndrome that has material basis in autosomal dominant inheritance of a mutation in the KCNJ2 gene which disrupts the rhythm of the heart's lower chambers (ventricular arrhythmia) and results in an unusually small lower jaw (micrognathia), low-set ears, and an abnormal curvature of the fingers called clinodactyly.
Identifier: DOID:0050434
Synonyms: Andersen cardiodysrhythmic periodic paralysis; Andersen cardiodysrythmic periodic paralysis; Andersen syndrome; ATS; long QT syndrome 7; LQT7
Parent terms: is a autosomal dominant disease; is a long QT syndrome
Evidence codes: IEA electronic annotation

Associated genes (2):
- kcnj2b (potassium inwardly rectifying channel subfamily J member 2b): implicated via orthology, IEA based on KCNJ2 (Hsa)
- kcnj2a (potassium inwardly rectifying channel subfamily J member 2a): implicated via orthology, IEA based on KCNJ2 (Hsa)
